tRNA-dihydrouridine20 synthase activity
Mus musculus, Gene Ontology annotations

Catalysis of the reaction: a 5,6-dihydrouracil20 in tRNA + NAD(P) = H+ + a uracil20 in tRNA + NAD(P)H.

Identifier: GO:0102264
Parent terms: is a tRNA dihydrouridine synthase activity
Aspect: molecular function
Evidence codes: IEA electronic annotation; ISO sequence orthology; ISS sequence or structural similarity

Genes annotated directly (1):
- Dus2 (dihydrouridine synthase 2): enables, IEA; ISS; ISO
